CLDN16
Homo sapiens, miEAA, miRTarBase mature

microRNAs (46):
hsa-miR-1236-3p, hsa-miR-1306-5p, hsa-miR-1343-3p, hsa-miR-1976, hsa-miR-23a-5p, hsa-miR-23b-5p, hsa-miR-4279, hsa-miR-452-3p, hsa-miR-4659a-3p, hsa-miR-4659b-3p, hsa-miR-4722-3p, hsa-miR-548a-5p, hsa-miR-548ab, hsa-miR-548ad-5p, hsa-miR-548ae-5p, hsa-miR-548ak, hsa-miR-548am-5p, hsa-miR-548ap-5p, hsa-miR-548aq-5p, hsa-miR-548ar-5p, hsa-miR-548as-5p, hsa-miR-548au-5p, hsa-miR-548ay-5p, hsa-miR-548b-5p, hsa-miR-548bb-5p,
hsa-miR-548c-5p, hsa-miR-548d-5p, hsa-miR-548h-5p, hsa-miR-548i, hsa-miR-548j-5p, hsa-miR-548n, hsa-miR-548o-5p, hsa-miR-548w, hsa-miR-548y, hsa-miR-559, hsa-miR-6515-3p, hsa-miR-660-3p, hsa-miR-6715b-3p, hsa-miR-6727-3p, hsa-miR-6742-3p, hsa-miR-6747-3p, hsa-miR-676-5p, hsa-miR-6783-3p, hsa-miR-6852-5p, hsa-miR-6875-3p, hsa-miR-939-3p
